Organism: Homo sapiens
Source: DisGeNET, curated associations
Class: Disease or Syndrome

Associated genes (17):
- BMPR2 (bone morphogenetic protein receptor type 2): score 0.70; CTD, GENOMICS_ENGLAND, ORPHANET; 4 papers
- CAV1 (caveolin 1): score 0.64; CTD, GENOMICS_ENGLAND, ORPHANET; 2 papers
- KCNK3 (potassium two pore domain channel subfamily K member 3): score 0.64; CTD, GENOMICS_ENGLAND, ORPHANET; 3 papers
- SMAD9 (SMAD family member 9): score 0.63; CTD, GENOMICS_ENGLAND, ORPHANET; 2 papers
- ACVRL1 (activin A receptor like type 1): score 0.56; GENOMICS_ENGLAND, ORPHANET; 6 papers
- ENG (endoglin): score 0.52; GENOMICS_ENGLAND, ORPHANET; 5 papers
- EIF2AK4 (eukaryotic translation initiation factor 2 alpha kinase 4): score 0.52; GENOMICS_ENGLAND, ORPHANET; 2 papers
- TBX4 (T-box transcription factor 4): score 0.50; GENOMICS_ENGLAND, ORPHANET; 3 papers
- AQP1 (aquaporin 1 (Colton blood group)): score 0.30; GENOMICS_ENGLAND; 1 papers
- GDF2 (growth differentiation factor 2): score 0.30; GENOMICS_ENGLAND; 1 papers
- HDAC1 (histone deacetylase 1): score 0.30; CTD; 1 papers
- SMAD1 (SMAD family member 1): score 0.30; GENOMICS_ENGLAND; 1 papers
- SMAD4 (SMAD family member 4): score 0.30; GENOMICS_ENGLAND; 1 papers
- HDAC4 (histone deacetylase 4): score 0.30; CTD; 1 papers
- HDAC5 (histone deacetylase 5): score 0.30; CTD; 1 papers
- SOX17 (SRY-box transcription factor 17): score 0.30; GENOMICS_ENGLAND; 1 papers
- ATP13A3 (ATPase 13A3): score 0.30; GENOMICS_ENGLAND; 1 papers

Disease: Familial primary pulmonary hypertension
UMLS: C0340543
